# LINC02291

Organism: Homo sapiens
Source: Enrichr library lncHUB lncRNA Co-Expression
Set type: genes whose expression correlates most with the named gene across public RNA-seq samples
Resource: https://amp.pharm.mssm.edu/lnchub/

Genes (100):
- ACAP1 (ArfGAP with coiled-coil, ankyrin repeat and PH domains 1)
- ADA (adenosine deaminase)
- ADAMTS17 (ADAM metallopeptidase with thrombospondin type 1 motif 17)
- APBB1IP (amyloid beta precursor protein binding family B member 1 interacting protein)
- ARHGAP15 (Rho GTPase activating protein 15)
- ARL5C (ARF like GTPase 5C)
- ARPP21 (cAMP regulated phosphoprotein 21)
- ATP6AP1L (ATPase H+ transporting accessory protein 1 like (pseudogene))
- BCL11B (BCL11 transcription factor B)
- BHLHE23 (basic helix-loop-helix family member e23)
- C12orf42 (chromosome 12 open reading frame 42)
- C17orf67 (chromosome 17 open reading frame 67)
- CAMK4 (calcium/calmodulin dependent protein kinase IV)
- CARMIL2 (capping protein regulator and myosin 1 linker 2)
- CBFA2T3 (CBFA2/RUNX1 partner transcriptional co-repressor 3)
- CCND3 (cyclin D3)
- CCR9 (C-C motif chemokine receptor 9)
- CD1A (CD1a molecule)
- CD1B (CD1b molecule)
- CD1C (CD1c molecule)
- CD1D (CD1d molecule)
- CD1E (CD1e molecule)
- CD2 (CD2 molecule)
- CD247 (CD247 molecule)
- CD3D (CD3 delta subunit of T-cell receptor complex)
- CD3E (CD3 epsilon subunit of T-cell receptor complex)
- CD3G (CD3 gamma subunit of T-cell receptor complex)
- CD4 (CD4 molecule)
- CD5 (CD5 molecule)
- CD6 (CD6 molecule)
- CD7 (CD7 molecule)
- CD8A (CD8 subunit alpha)
- CD8B (CD8 subunit beta)
- CD8B2 (CD8B family member 2)
- CD99 (CD99 molecule (Xg blood group))
- CDKN2D (cyclin dependent kinase inhibitor 2D)
- CEP128 (centrosomal protein 128)
- CERKL (CERK like autophagy regulator)
- CYP2U1 (cytochrome P450 family 2 subfamily U member 1)
- DEF6 (DEF6 guanine nucleotide exchange factor)
- DGKA (diacylglycerol kinase alpha)
- DNTT (DNA nucleotidylexotransferase)
- E2F2 (E2F transcription factor 2)
- ELOVL4 (ELOVL fatty acid elongase 4)
- EPHB6 (EPH receptor B6)
- FBXL12 (F-box and leucine rich repeat protein 12)
- GMFG (glia maturation factor gamma)
- GRAP2 (GRB2 related adaptor protein 2)
- H1-10 (H1.10 linker histone)
- HDAC7 (histone deacetylase 7)
- HMGB2 (high mobility group box 2)
- ITK (IL2 inducible T cell kinase)
- LAT (linker for activation of T cells)
- LCK (LCK proto-oncogene, Src family tyrosine kinase)
- LEF1 (lymphoid enhancer binding factor 1)
- LTB (lymphotoxin beta)
- MTA3 (metastasis associated 1 family member 3)
- MTRFR (mitochondrial translation release factor in rescue)
- MZB1 (marginal zone B and B1 cell specific protein)
- NEIL3 (nei like DNA glycosylase 3)
- NFATC3 (nuclear factor of activated T cells 3)
- OR10K1 (olfactory receptor family 10 subfamily K member 1)
- OR10R2 (olfactory receptor family 10 subfamily R member 2)
- OR10T2 (olfactory receptor family 10 subfamily T member 2)
- PAFAH2 (platelet activating factor acetylhydrolase 2)
- PITPNM2 (phosphatidylinositol transfer protein membrane associated 2)
- PSMB11 (proteasome subunit beta 11)
- PTCRA (pre T cell antigen receptor alpha)
- PTPN2 (protein tyrosine phosphatase non-receptor type 2)
- PVRIG (PVR related immunoglobulin domain containing)
- RAC2 (Rac family small GTPase 2)
- RAG1 (recombination activating 1)
- RAG2 (recombination activating 2)
- RHOH (ras homolog family member H)
- RNASEH2B (ribonuclease H2 subunit B)
- SASH3 (SAM and SH3 domain containing 3)
- SATB1 (SATB homeobox 1)
- SEPTIN1 (septin 1)
- SEPTIN6 (septin 6)
- SH2D1A (SH2 domain containing 1A)
- SH3TC1 (SH3 domain and tetratricopeptide repeats 1)
- SIT1 (signaling threshold regulating transmembrane adaptor 1)
- SLA (Src like adaptor)
- SLAMF1 (signaling lymphocytic activation molecule family member 1)
- SMPD3 (sphingomyelin phosphodiesterase 3)
- STAG3 (STAG3 cohesin complex component)
- STMN1 (stathmin 1)
- TBATA (thymus, brain and testes associated)
- TBC1D10C (TBC1 domain family member 10C)
- TCF7 (transcription factor 7)
- TESPA1 (thymocyte expressed, positive selection associated 1)
- TFDP2 (transcription factor Dp-2)
- THEMIS (thymocyte selection associated)
- TMEM131L (transmembrane 131 like)
- TMIGD2 (transmembrane and immunoglobulin domain containing 2)
- TRAF3IP3 (TRAF3 interacting protein 3)
- TRAT1 (T cell receptor associated transmembrane adaptor 1)
- UBASH3A (ubiquitin associated and SH3 domain containing A)
- UHRF1 (ubiquitin like with PHD and ring finger domains 1)
- ZAP70 (zeta chain of T cell receptor associated protein kinase 70)
